# abnormal pattern of respiration

Organism: Homo sapiens
Source: Harmonizome dataset HPO Gene-Disease Associations
Set type: phenotype
Association: gene-phenotype associations by mapping disease genes to disease phenotypes
Measurement: association by data aggregation

An anomaly of the rhythm or depth of breathing. (Human Phenotype Ontology, HP_0002793)

Genes (176):
ABCA3, ABCD3, ABCD4, ACADSB, ACADVL, ACTA2, ADAMTSL2, AHDC1, AHI1, AIP, ALPL, AMER1, ARL13B, ASCL1, ATP5F1A, B9D1, BCHE, BCS1L, BDNF, BRAT1, BTD, BUB1, BUB1B, BUB3, CA5A,
CASR, CC2D2A, CDKL5, CEP290, CEP41, CEP57, CHAT, CISD2, CLCN7, COL3A1, COL6A1, COL6A2, COL6A3, COX10, COX15, CPLANE1, CPT2, CREBBP, CRYAB, CSF2RA, CSPP1, CTSD, CTSK, D2HGDH, DCTN1,
DMD, DNA2, DPAGT1, DST, EDN3, EPOR, FBN1, FBP1, FGFR2, FGFR3, FKRP, FOXG1, FOXRED1, GBA1, GDNF, GLRA1, GLUL, GNA11, GNAI3, GNE, HLA-B, HLCS, HRAS, HSPD1, HSPG2,
IDS, IDUA, IGHMBP2, IL12B, INPP5E, KAT6B, KIF7, KRT14, KRT5, LIAS, LIFR, LRPPRC, MAGEL2, MECP2, MKS1, MLX, MOGS, MT-CO1, MT-CO2, MT-CO3, MT-ND1, MT-ND4, MT-ND5, MT-ND6, MT-TF,
MT-TH, MT-TL1, MT-TQ, MT-TS1, MT-TS2, MT-TW, NDN, NDUFA10, NDUFA12, NDUFA2, NDUFA9, NDUFAF2, NDUFAF6, NDUFS3, NDUFS4, NDUFS7, NDUFS8, NEB, NFIX, NPHP1, NRXN1, NTNG1, OFD1, OXCT1, PCCA,
PCCB, PCK1, PDE6D, PDHA1, PEX13, PEX5, PHOX2B, PLCB4, PRNP, PSAP, RAI1, RARS2, RET, RPGRIP1L, RPS6KA3, RUNX2, SCN4A, SDHA, SELENON, SFTPB, SFTPC, SH3BP2, SKI, SLC52A2, SLC52A3,
SLC6A5, SNRPN, SNX10, SOD1, SOX9, SUCLG1, SURF1, TCF4, TCIRG1, TCTN1, TCTN2, TCTN3, TECPR2, TMEM138, TMEM216, TMEM231, TMEM237, TMEM67, TNFSF11, TNXB, TRPV4, TSPYL1, TWIST1, WFS1, ZC4H2,
ZNF423

Link: http://compbio.charite.de/hpoweb/showterm?id=HP:0002793
